NAD+ biosynthetic process
Pseudomonas aeruginosa PAO1, Gene Ontology annotations

The chemical reactions and pathways resulting in the formation of nicotinamide adenine dinucleotide (NAD+), a coenzyme that interconverts with its reduced form, NADH, in many redox and catabolic reactions. NAD+ is derived from various sources including vitamin B3.

Identifier: GO:0009435
Synonyms: NAD (oxidized) biosynthesis; NAD (oxidized) biosynthetic process; NAD (reduced) biosynthesis; NAD (reduced) biosynthetic process; NAD anabolism; NAD biosynthesis
Parent terms: is a purine nucleotide biosynthetic process; is a nicotinamide nucleotide biosynthetic process; is a NAD+ metabolic process
Child terms with annotated genes: NAD+ biosynthetic process via the salvage pathway (3); 'de novo' NAD+ biosynthetic process from L-aspartate (2)
Aspect: biological process
Evidence codes: IBA biological aspect of ancestor; IEA electronic annotation

Genes annotated directly (2):
- nadE (NAD synthetase): involved in, IEA; IBA
- nadC (nicotinate-nucleotide pyrophosphorylase): involved in, IEA; IBA

Genes annotated directly: involved in, IEA (8):
- PA3505 (L-aspartate dehydrogenase)
- pncB1 (nicotinate phosphoribosyltransferase)
- PA4917 (hypothetical protein)
- nadD (nicotinic acid mononucleotide adenylyltransferase)
- nadA (quinolinate synthetase)
- pncB2 (nicotinate phosphoribosyltransferase)
- nadB (L-aspartate oxidase)
- kynU (kynureninase KynU)
